# positive regulation of chemokine production (GO:0032722)

Organism: Homo sapiens
Source: miEAA, GO Annotations indirect mature

microRNAs (565):
hsa-miR-548aj-3p hsa-miR-504-3p hsa-miR-6778-3p hsa-miR-92a-3p hsa-miR-642a-5p hsa-miR-548ah-3p hsa-miR-4309 hsa-miR-1276 hsa-miR-6758-5p hsa-miR-2276-5p hsa-miR-513b-3p hsa-miR-34c-5p hsa-miR-186-3p hsa-miR-5697 hsa-miR-3609 hsa-miR-483-3p hsa-miR-224-3p hsa-miR-6877-3p hsa-miR-17-3p hsa-miR-4770 hsa-miR-1184 hsa-miR-148b-3p hsa-miR-32-5p hsa-miR-1304-5p hsa-miR-3667-3p
hsa-miR-1233-3p hsa-miR-15a-5p hsa-miR-544a hsa-miR-5195-3p hsa-miR-6893-5p hsa-miR-567 hsa-miR-372-3p hsa-miR-548am-3p hsa-miR-3612 hsa-miR-3160-3p hsa-miR-3120-3p hsa-miR-500a-5p hsa-miR-7845-5p hsa-miR-4638-5p hsa-miR-4659b-3p hsa-miR-624-3p hsa-miR-6787-3p hsa-miR-3126-5p hsa-miR-6892-3p hsa-miR-298 hsa-miR-205-3p hsa-miR-4682 hsa-miR-212-5p hsa-miR-222-3p hsa-let-7i-5p
hsa-miR-92b-3p hsa-miR-34b-5p hsa-miR-548ah-5p hsa-miR-650 hsa-miR-129-5p hsa-miR-424-5p hsa-miR-1228-3p hsa-miR-5193 hsa-miR-217-5p hsa-miR-4772-3p hsa-miR-5001-5p hsa-miR-1292-3p hsa-miR-302c-3p hsa-miR-3688-3p hsa-miR-200c-5p hsa-miR-2467-5p hsa-miR-6509-5p hsa-miR-6511a-5p hsa-miR-5590-5p hsa-miR-4695-3p hsa-miR-1289 hsa-miR-128-3p hsa-miR-8063 hsa-miR-125a-3p hsa-miR-29a-3p
hsa-miR-5586-5p hsa-let-7c-3p hsa-miR-20b-5p hsa-miR-24-3p hsa-miR-3688-5p hsa-miR-511-3p hsa-miR-6842-3p hsa-miR-367-3p hsa-miR-5196-3p hsa-miR-137-3p hsa-miR-548x-3p hsa-miR-6499-3p hsa-miR-1224-3p hsa-miR-4495 hsa-miR-126-5p hsa-miR-301a-3p hsa-miR-335-5p hsa-miR-532-3p hsa-miR-6755-5p hsa-miR-6083 hsa-miR-548e-3p hsa-let-7d-5p hsa-miR-4659a-3p hsa-miR-23a-3p hsa-miR-10a-5p
hsa-miR-302d-5p hsa-miR-619-5p hsa-miR-6504-3p hsa-miR-3662 hsa-miR-216a-3p hsa-miR-362-3p hsa-miR-4662a-5p hsa-miR-4694-3p hsa-miR-1251-3p hsa-miR-6815-3p hsa-miR-107 hsa-miR-6793-3p hsa-miR-652-5p hsa-miR-329-5p hsa-miR-6833-3p hsa-miR-4430 hsa-miR-6769a-3p hsa-miR-583 hsa-miR-548j-3p hsa-miR-199b-5p hsa-miR-375-3p hsa-miR-1-3p hsa-let-7e-5p hsa-miR-5581-5p hsa-miR-181c-5p
hsa-miR-1266-5p hsa-miR-1537-3p hsa-miR-5688 hsa-miR-485-5p hsa-miR-376a-3p hsa-miR-151a-3p hsa-miR-944 hsa-miR-1322 hsa-miR-183-5p hsa-miR-4649-3p hsa-miR-4330 hsa-miR-451a hsa-miR-146a-5p hsa-miR-187-3p hsa-miR-5681b hsa-miR-338-3p hsa-miR-4279 hsa-miR-17-5p hsa-miR-124-3p hsa-miR-3924 hsa-miR-424-3p hsa-let-7a-2-3p hsa-miR-3074-3p hsa-miR-1238-3p hsa-miR-510-3p
hsa-miR-520h hsa-miR-3664-3p hsa-let-7g-3p hsa-miR-6736-3p hsa-miR-561-5p hsa-miR-877-5p hsa-miR-1225-3p hsa-miR-3127-3p hsa-miR-4793-5p hsa-miR-494-3p hsa-miR-3180-5p hsa-miR-1910-3p hsa-miR-138-5p hsa-miR-6873-3p hsa-miR-4295 hsa-miR-5089-3p hsa-miR-670-3p hsa-miR-942-5p hsa-miR-6504-5p hsa-miR-210-3p hsa-miR-4463 hsa-miR-4448 hsa-miR-4635 hsa-miR-6500-3p hsa-miR-649
hsa-miR-3135b hsa-miR-105-5p hsa-miR-3646 hsa-miR-27a-3p hsa-miR-301b-3p hsa-miR-431-5p hsa-miR-510-5p hsa-miR-3128 hsa-miR-1323 hsa-miR-4742-3p hsa-let-7a-5p hsa-miR-15b-5p hsa-miR-3606-5p hsa-miR-7-5p hsa-miR-7151-3p hsa-miR-548at-3p hsa-miR-935 hsa-miR-5580-5p hsa-miR-454-3p hsa-miR-130a-3p hsa-miR-576-3p hsa-miR-4768-5p hsa-miR-520a-3p hsa-miR-512-3p hsa-miR-3666
hsa-miR-520a-5p hsa-miR-143-3p hsa-miR-335-3p hsa-miR-3121-3p hsa-miR-19a-3p hsa-miR-509-3-5p hsa-miR-106b-3p hsa-miR-299-5p hsa-miR-93-5p hsa-miR-6765-5p hsa-miR-6734-3p hsa-miR-4738-3p hsa-miR-181d-5p hsa-miR-5582-3p hsa-miR-548aw hsa-miR-526b-3p hsa-miR-34a-5p hsa-miR-5696 hsa-miR-302e hsa-miR-6514-3p hsa-miR-186-5p hsa-miR-122-5p hsa-miR-3182 hsa-miR-466 hsa-miR-4799-5p
hsa-miR-6819-3p hsa-miR-409-5p hsa-miR-518a-5p hsa-miR-4458 hsa-miR-7158-5p hsa-miR-125b-5p hsa-miR-7160-5p hsa-miR-765 hsa-miR-4691-5p hsa-miR-548ay-3p hsa-miR-197-3p hsa-miR-4452 hsa-miR-365a-3p hsa-miR-7154-3p hsa-miR-4722-5p hsa-miR-4487 hsa-miR-5089-5p hsa-miR-7976 hsa-miR-195-5p hsa-miR-4307 hsa-miR-150-5p hsa-miR-138-1-3p hsa-miR-4518 hsa-miR-130b-3p hsa-miR-6807-3p
hsa-miR-190a-3p hsa-miR-5787 hsa-miR-8055 hsa-miR-429 hsa-miR-889-3p hsa-miR-7156-3p hsa-miR-3922-5p hsa-miR-26b-5p hsa-miR-520e-3p hsa-miR-3194-3p hsa-miR-3132 hsa-miR-145-5p hsa-miR-6813-3p hsa-miR-106a-3p hsa-miR-455-3p hsa-miR-346 hsa-miR-193b-5p hsa-miR-548a-3p hsa-miR-6838-5p hsa-miR-202-5p hsa-miR-29b-3p hsa-miR-155-5p hsa-miR-6501-5p hsa-miR-5197-5p hsa-miR-192-5p
hsa-miR-374a-5p hsa-miR-4763-5p hsa-miR-551b-5p hsa-miR-1291 hsa-miR-509-5p hsa-miR-6502-3p hsa-miR-630 hsa-miR-146b-5p hsa-miR-664b-3p hsa-miR-586 hsa-miR-3681-3p hsa-miR-6732-3p hsa-miR-23b-3p hsa-miR-6878-3p hsa-miR-1247-3p hsa-miR-6073 hsa-miR-4795-3p hsa-miR-558 hsa-miR-3941 hsa-miR-302a-3p hsa-miR-4709-3p hsa-miR-183-3p hsa-miR-520b-3p hsa-miR-331-5p hsa-miR-2682-5p
hsa-miR-5093 hsa-miR-6727-3p hsa-miR-106a-5p hsa-miR-940 hsa-miR-191-5p hsa-miR-6738-3p hsa-miR-6775-3p hsa-miR-7111-3p hsa-miR-497-5p hsa-miR-6722-5p hsa-miR-9-5p hsa-miR-676-5p hsa-miR-4499 hsa-miR-548o-3p hsa-miR-101-3p hsa-miR-487a-3p hsa-miR-578 hsa-miR-3672 hsa-miR-3668 hsa-miR-519e-5p hsa-miR-6806-5p hsa-miR-4270 hsa-miR-142-3p hsa-miR-513a-3p hsa-miR-373-3p
hsa-miR-377-3p hsa-miR-548ae-3p hsa-miR-20a-5p hsa-miR-196a-5p hsa-miR-3908 hsa-miR-522-3p hsa-miR-548aq-3p hsa-miR-495-3p hsa-miR-1297 hsa-miR-520d-3p hsa-miR-660-3p hsa-miR-219a-1-3p hsa-miR-3652 hsa-miR-4721 hsa-miR-1234-3p hsa-miR-3064-5p hsa-miR-4698 hsa-miR-302d-3p hsa-miR-4757-5p hsa-miR-4478 hsa-miR-4680-3p hsa-miR-328-3p hsa-miR-5699-5p hsa-miR-6894-5p hsa-miR-302b-3p
hsa-miR-574-5p hsa-miR-762 hsa-miR-758-3p hsa-miR-8087 hsa-miR-5695 hsa-miR-4464 hsa-miR-22-3p hsa-miR-520c-3p hsa-miR-6514-5p hsa-miR-149-5p hsa-miR-4441 hsa-miR-6875-5p hsa-miR-363-3p hsa-miR-23c hsa-miR-21-5p hsa-miR-4465 hsa-miR-3691-3p hsa-miR-4427 hsa-miR-4768-3p hsa-miR-3614-5p hsa-miR-6515-3p hsa-miR-525-5p hsa-miR-4418 hsa-miR-6873-5p hsa-miR-4748
hsa-miR-218-5p hsa-miR-6809-3p hsa-miR-3943 hsa-miR-4311 hsa-miR-490-5p hsa-miR-25-3p hsa-miR-199a-5p hsa-miR-18a-5p hsa-miR-1468-3p hsa-miR-1260b hsa-miR-33a-3p hsa-miR-625-3p hsa-miR-513c-3p hsa-miR-3975 hsa-miR-6869-5p hsa-miR-98-5p hsa-miR-6731-3p hsa-miR-1304-3p hsa-miR-653-5p hsa-miR-4282 hsa-miR-665 hsa-miR-766-5p hsa-miR-409-3p hsa-miR-1915-3p hsa-miR-4446-3p
hsa-miR-3619-3p hsa-miR-4443 hsa-miR-4505 hsa-miR-3130-3p hsa-miR-5094 hsa-miR-5589-5p hsa-miR-4423-5p hsa-miR-519d-5p hsa-miR-487b-3p hsa-miR-3163 hsa-miR-2052 hsa-miR-154-5p hsa-miR-3929 hsa-miR-302b-5p hsa-miR-181a-5p hsa-miR-4726-3p hsa-miR-589-3p hsa-miR-4769-3p hsa-miR-6808-5p hsa-miR-4500 hsa-miR-1252-3p hsa-miR-5680 hsa-miR-203a-3p hsa-miR-223-5p hsa-miR-484
hsa-miR-193b-3p hsa-miR-365b-3p hsa-miR-570-3p hsa-miR-4303 hsa-miR-6832-3p hsa-miR-144-3p hsa-miR-6807-5p hsa-let-7f-5p hsa-miR-1266-3p hsa-miR-197-5p hsa-miR-30a-5p hsa-miR-6780a-3p hsa-miR-6840-3p hsa-miR-877-3p hsa-miR-4762-3p hsa-miR-548az-3p hsa-miR-450b-5p hsa-miR-19b-3p hsa-miR-3198 hsa-miR-548f-3p hsa-miR-527 hsa-miR-519d-3p hsa-miR-4498 hsa-miR-6756-3p hsa-miR-6747-3p
hsa-miR-6890-3p hsa-miR-101-5p hsa-miR-6881-3p hsa-miR-744-3p hsa-miR-6805-3p hsa-miR-4678 hsa-miR-6754-5p hsa-miR-5584-5p hsa-miR-4484 hsa-miR-4529-5p hsa-miR-579-3p hsa-let-7g-5p hsa-miR-548g-3p hsa-miR-4262 hsa-miR-5011-5p hsa-miR-640 hsa-miR-181b-5p hsa-miR-4753-5p hsa-miR-519c-3p hsa-miR-125a-5p hsa-miR-4652-3p hsa-miR-4323 hsa-miR-4470 hsa-miR-6749-3p hsa-miR-4731-5p
hsa-miR-202-3p hsa-miR-6884-5p hsa-miR-497-3p hsa-let-7b-5p hsa-miR-6741-3p hsa-miR-4666a-5p hsa-miR-4762-5p hsa-miR-6856-5p hsa-miR-154-3p hsa-miR-6790-3p hsa-miR-526b-5p hsa-miR-767-5p hsa-miR-6867-5p hsa-miR-4735-3p hsa-miR-329-3p hsa-miR-545-5p hsa-miR-4297 hsa-miR-215-5p hsa-miR-3658 hsa-miR-1229-5p hsa-miR-423-3p hsa-miR-136-5p hsa-miR-221-5p hsa-miR-6088 hsa-miR-4469
hsa-miR-5691 hsa-miR-449c-5p hsa-miR-6506-5p hsa-miR-23a-5p hsa-miR-16-5p hsa-miR-4753-3p hsa-miR-4793-3p hsa-miR-5008-5p hsa-miR-223-3p hsa-miR-34b-3p hsa-miR-4492 hsa-miR-4294 hsa-miR-153-5p hsa-miR-152-3p hsa-let-7c-5p hsa-miR-1307-3p hsa-miR-516a-3p hsa-miR-3606-3p hsa-miR-376b-3p hsa-miR-452-5p hsa-miR-6882-5p hsa-miR-3188 hsa-miR-4438 hsa-miR-433-3p hsa-miR-142-5p
hsa-miR-8485 hsa-miR-4433a-3p hsa-miR-6744-3p hsa-miR-4722-3p hsa-miR-495-5p hsa-miR-4786-5p hsa-miR-6792-3p hsa-miR-4672 hsa-miR-1277-3p hsa-miR-18b-5p hsa-miR-3620-3p hsa-miR-4284 hsa-miR-297 hsa-miR-106b-5p hsa-miR-4708-5p hsa-miR-181b-2-3p hsa-miR-33a-5p hsa-miR-367-5p hsa-miR-4695-5p hsa-miR-520g-3p hsa-miR-26a-5p hsa-miR-6077 hsa-miR-6864-3p hsa-miR-211-3p hsa-miR-548ar-3p
hsa-miR-5187-3p hsa-miR-6894-3p hsa-miR-6764-5p hsa-miR-603 hsa-miR-410-3p hsa-miR-4743-3p hsa-miR-515-5p hsa-miR-7107-5p hsa-miR-130a-5p hsa-miR-1277-5p hsa-miR-5692a hsa-miR-548ad-3p hsa-miR-6821-3p hsa-miR-924 hsa-miR-548e-5p
